Therapeutic Target Database, literature-reported target

Drugs by highest clinical status
Investigative: ISIS 4189; Affinitak + Cisplatin; ISIS 9606; Affinitak + Gemcitabine

Function: Involved in cell proliferation and cell growth arrest by positive and negative regulation of the cell cycle. Can promote cell growth by phosphorylating and activating RAF1, which mediates the activation of the MAPK/ERK signaling cascade, and/or by up-regulating CDKN1A, which facilitates active cyclin-dependent kinase (CDK) complex formation in glioma cells. In intestinal cells stimulated by the phorbol ester PMA, can trigger a cell cycle arrest program which is associated with the accumulation of the hyper-phosphorylated growth-suppressive form of RB1 and induction of the CDK inhibitors CDKN1A and CDKN1B. Exhibits anti-apoptotic function in glioma cells and protects them from apoptosis by suppressing the p53/TP53-mediated activation of IGFBP3, and in leukemia cells mediates anti-apoptotic action by phosphorylating BCL2. During macrophage differentiation induced by macrophage colony-stimulating factor (CSF1), is translocated to the nucleus and is associated with macrophage development. After wounding, translocates from focal contacts to lamellipodia and participates in the modulation of desmosomal adhesion. Plays a role in cell motility by phosphorylating CSPG4, which induces association of CSPG4 with extensive lamellipodia at the cell periphery and polarization of the cell accompanied by increases in cell motility. During chemokine-induced CD4(+) T cell migration, phosphorylates CDC42-guanine exchange factor DOCK8 resulting in its dissociation from LRCH1 and the activation of GTPase CDC42. Is highly expressed in a number of cancer cells where it can act as a tumor promoter and is implicated in malignant phenotypes of several tumors such as gliomas and breast cancers. Negatively regulates myocardial contractility and positively regulates angiogenesis, platelet aggregation and thrombus formation in arteries. Mediates hypertrophic growth of neonatal cardiomyocytes, in part through a MAPK1/3 (ERK1/2)-dependent signaling pathway, and upon PMA treatment, is required to induce cardiomyocyte hypertrophy up to heart failure and death, by increasing protein synthesis, protein-DNA ratio and cell surface area. Regulates cardiomyocyte function by phosphorylating cardiac troponin T (TNNT2/CTNT), which induces significant reduction in actomyosin ATPase activity, myofilament calcium sensitivity and myocardial contractility. In angiogenesis, is required for full endothelial cell migration, adhesion to vitronectin (VTN), and vascular endothelial growth factor A (VEGFA)-dependent regulation of kinase activation and vascular tube formation. Involved in the stabilization of VEGFA mRNA at post-transcriptional level and mediates VEGFA-induced cell proliferation. In the regulation of calcium-induced platelet aggregation, mediates signals from the CD36/GP4 receptor for granule release, and activates the integrin heterodimer ITGA2B-ITGB3 through the RAP1GAP pathway for adhesion. During response to lipopolysaccharides (LPS), may regulate selective LPS-induced macrophage functions involved in host defense and inflammation. But in some inflammatory responses, may negatively regulate NF-kappa-B-induced genes, through IL1A-dependent induction of NF-kappa-B inhibitor alpha (NFKBIA/IKBA). Upon stimulation with 12-O-tetradecanoylphorbol-13-acetate (TPA), phosphorylates EIF4G1, which modulates EIF4G1 binding to MKNK1 and may be involved in the regulation of EIF4E phosphorylation. Phosphorylates KIT, leading to inhibition of KIT activity. Phosphorylates ATF2 which promotes cooperation between ATF2 and JUN, activating transcription. Calcium-activated, phospholipid- and diacylglycerol (DAG)-dependent serine/threonine-protein kinase that is involved in positive and negative regulation of cell proliferation, apoptosis, differentiation, migration and adhesion, tumorigenesis, cardiac hypertrophy, angiogenesis, platelet function and inflammation, by directly phosphorylating targets such as RAF1, BCL2, CSPG4, TNNT2/CTNT, or activating signaling cascade involving MAPK1/3 (ERK1/2) and RAP1GAP.
EC number: EC 2.7.11.13
Class: mRNA target
Synonyms: Protein kinase C alpha type (mRNA); Protein Kinase C alpha (mRNA); PRKACA (mRNA); PKCalpha (mRNA); PKCA (mRNA); PKC-alpha (mRNA); PKC-A (mRNA)
Gene: PRKCA
Target: PKC-alpha messenger RNA (PRKCA mRNA)
